Set: Domperidone
Species: Homo sapiens
Database: Harmonizome dataset CTD Gene-Chemical Interactions
Link: http://ctdbase.org/detail.go?type=chem&acc=D004294
Set type: chemical
Association: gene-chemical associations by manual literature curation
Measurement: association by literature curation

Genes (15):
- ABCB1 (ATP binding cassette subfamily B member 1)
- ADRA1D (adrenoceptor alpha 1D)
- CYP1A2 (cytochrome P450 family 1 subfamily A member 2)
- CYP2B6 (cytochrome P450 family 2 subfamily B member 6)
- CYP2C8 (cytochrome P450 family 2 subfamily C member 8)
- CYP2D6 (cytochrome P450 family 2 subfamily D member 6 (gene/pseudogene))
- CYP3A4 (cytochrome P450 family 3 subfamily A member 4)
- DRD1 (dopamine receptor D1)
- DRD2 (dopamine receptor D2)
- IL6 (interleukin 6)
- KCNH2 (potassium voltage-gated channel subfamily H member 2)
- MPO (myeloperoxidase)
- PRL (prolactin)
- SLC22A2 (solute carrier family 22 member 2)
- TGFB1 (transforming growth factor beta 1)
